Organism: Mus musculus
Source: Rat Genome Database disease ontology annotations
Evidence codes: IAGP association of genotype and phenotype; ISO sequence orthology

Genes annotated directly (6):
- Cps1 (carbamoyl-phosphate synthetase 1): ISO from CTD PMID:11407344; ISO PMID:11407344
- Foxf1 (forkhead box F1): IAGP from MouseDO; ISO from CTD; ISO from OMIM; 1 more
- Itgam (integrin alpha M): ISO PMID:32054482
- Nos3 (nitric oxide synthase 3, endothelial cell): IAGP from MouseDO
- Pten (phosphatase and tensin homolog): IAGP from MouseDO
- Stra6 (stimulated by retinoic acid gene 6): ISO from CTD PMID:17273977

Disease: persistent fetal circulation syndrome
A syndrome of persistent PULMONARY HYPERTENSION in the newborn infant (INFANT, NEWBORN) without demonstrable HEART DISEASES. This neonatal condition can be caused by severe pulmonary vasoconstriction (reactive type), hypertrophy of pulmonary arterial muscle (hypertrophic type), or abnormally developed pulmonary arterioles (hypoplastic type). The newborn patient exhibits CYANOSIS and ACIDOSIS due to the persistence of fetal circulatory pattern of right-to-left shunting of blood through a patent ductus arteriosus (DUCTUS ARTERIOSUS, PATENT) and at times a patent foramen ovale (FORAMEN OVALE, PATENT).
Identifier: DOID:13042
Synonyms: ACD MPV; ACDMPV; alveolar capillary dysplasia; alveolar capillary dysplasia with misalignment of pulmonary veins; Alveolar Capillary Dysplasia With Misalignment Of Pulmonary Veins And Other Congenital Anomalies; ALVEOLAR CAPILLARY DYSPLASIA WITH PULMONARY VENOUS MISALIGNMENT
Parent terms: is a syndrome; is a pulmonary hypertension; is a Infant, Newborn, Diseases
